Transcription factor: SNAPC4 (small nuclear RNA activating complex polypeptide 4)
Species: Homo sapiens
Database: ChEA3 tissue library, heart
Content: genes co-expressed with the factor in samples of this tissue

Co-expressed genes (300):
NDOR1, HDAC10, ZNF777, PTPN23, STK11IP, RECQL5, KATNB1, FBF1, ZNF707, WDR25, NRBP1, NOC4L, DCPS, RTEL1, TBC1D10B, TSNARE1, TRMT2A, TMEM39B, FARSA, STARD3, SIN3B, VASP, TBC1D13, MTHFSD, ATP13A1,
ATP5MF-PTCD1, NPHP4, POLL, ZNF653, SLC25A22, DGKQ, NAA80, TRPC4AP, NAT9, EIPR1, DMAP1, TOP3B, PIGO, ZNF517, DPH7, LRRC45, TFPT, KCTD5, ZNF212, TBC1D10A, USP20, PPOX, ZNF446, ARMC7, INPPL1,
PPAN, RFXANK, PSMC4, CAPZB, LRRC27, PIAS3, ZFPL1, PMM1, MON1A, CXXC1, GET3, PGLS, ZDHHC12, LMF2, GPR108, RHBDD3, ZNF696, PCNX3, IFT27, STK32C, LRWD1, HECTD3, ACY1, ERCC2, GRB2,
REEP4, SCAF1, XAB2, TTC31, VILL, TMEM234, PES1, PNPLA6, INO80B, ARFIP2, ZSWIM4, YJU2, GMDS, TRAF7, INPP5E, PLCD1, RRP36, DDRGK1, RMDN3, DCAF4, C8orf58, UROD, WDR4, AMDHD2, SGSM3,
PPP6R2, ARHGEF1, TSPAN17, B4GALT7, CLASRP, OTUD5, LHPP, LZTR1, HEXIM2, CNTROB, PPIL2, PTPRA, PSME3, COASY, HMGXB3, ATAD3A, ATG2A, CSTF2, TCEA2, CCDC61, CASTOR1, TMEM222, MGRN1, GAK, CNOT3,
TAB1, FGD1, ZDHHC1, BAP1, ANO8, MBD1, ARMC6, MANBAL, EIF4G1, SCNN1D, GRIPAP1, KLHDC4, ALDH16A1, PEX10, INTS14, COPE, PQBP1, GPS1, RNPEP, RUSF1, INTS9, TBC1D22B, UBTF, TBC1D9B, NCLN,
NELFCD, PSMB7, CCDC22, RAPGEFL1, MTA2, DHDDS, PRMT1, ZNF18, AP2A2, CHST10, ACTR5, SHKBP1, MED24, SNRPD2, AP5Z1, QARS, GMPPA, CCAR2, ERAL1, PEX11G, INO80E, SH3BP5L, MMS19, CMTR1, MGAT4B,
MAD1L1, SMPD4, LDB1, SCAMP3, CHCHD6, AP2A1, NADK, POLDIP3, MLST8, ZFYVE21, STX4, VPS37D, ENTREP3, RFX1, SMG6, RNF31, NMB, GPX4, RAVER1, CCDC120, SLC38A12, GNB2, DDOST, VPS16, VPS26B,
CD81, EVI5L, DHX37, ABL1, ASL, CTNNBL1, PHRF1, RNF167, TJAP1, ZNF346, DCAF15, ZNF213, PRPF6, PRKRIP1, CIC, ACP2, AP2M1, PPP4C, PRKD2, BICRA, DAZAP1, CC2D1B, CD276, STK36, TYSND1,
TBL3, TOE1, SBF1, TM9SF4, NCKAP5L, ZNF692, TMEM219, AAMP, JMJD4, STRA13, EIF3I, CEP164, EBNA1BP2, FKBP8, UBA1, INTS1, KIF7, VAC14, MAPK7, XRCC3, DHX34, ATG16L1, ATN1, CHERP, GSTP1,
BSDC1, PIH1D1, ABCF2, PIP4K2C, ESS2, DBN1, VAV2, SMYD5, ANKRD13B, NOP10, SUFU, GDPD5, IFT140, PAF1, MAN2B1, SCRIB, RMC1, CREB3, MORN1, AZIN2, VAT1, NOL6, INF2, LAMTOR2, PIGG,
SLC12A9, LRCH4, NELFB, VARS1, KAT5, USP39, STRADA, UBE2M, RAB11FIP3, USP35, ROBO3, DDX51, TRIP6, TRIM21, ACTR1A, CLCN7, IFFO1, COG4, ZFAND2B, CDK5RAP1, SHB, ENDOV, RTF2, NCAPH2, ATP6V0C
